Tonsil-L2-cycling T
Homo sapiens, Enrichr library Azimuth 2023

Set type: marker genes of a cell type
Resource: https://azimuth.hubmapconsortium.org/

Genes (9):
CLSPN TNFRSF4 HEYL PLA2G2C TNFRSF1B TNFRSF18 LCK TNFRSF25 STMN1
